Disease: Disease caused by Shigella dysenteriae
Species: Homo sapiens
Database: DisGeNET, all sources
UMLS: C0302358
Class: Disease or Syndrome

Score below 0.1, mostly text-mined (15):
STX1A, IL1B, IL10, CD80, CFH, IFNG, IL4, IL6, LTA, MUC5AC, MYD88, TFF3, TLR2, TNF, SUMF2
